GO term: negative regulation of tumor necrosis factor production
Species: Homo sapiens
Database: Gene Ontology annotations
Description: Any process that stops, prevents, or reduces the frequency, rate, or extent of tumor necrosis factor production.
Identifier: GO:0032720
Synonyms: down regulation of tumor necrosis factor production; down-regulation of tumor necrosis factor production; downregulation of tumor necrosis factor production; negative regulation TNF production; negative regulation TNF-alpha production; negative regulation tumor necrosis factor-alpha production
Parent terms: is a regulation of tumor necrosis factor production; is a negative regulation of tumor necrosis factor superfamily cytokine production
Regulates: negatively regulates tumor necrosis factor production
Aspect: biological process
Evidence codes: IBA biological aspect of ancestor; IDA direct assay; IEA electronic annotation; IGI genetic interaction; IMP mutant phenotype; ISS sequence or structural similarity; TAS traceable author statement

Genes annotated directly (59):
- ADIPOQ (adiponectin, C1Q and collagen domain containing): involved in, IDA PMID:10961870
- ARG2 (arginase 2): involved in, IMP PMID:28614294; IBA; IEA
- BPI (bactericidal permeability increasing protein): involved in, IDA PMID:8409400; IBA
- C5AR2 (complement C5a receptor 2): involved in, IMP PMID:16204243
- CACTIN (cactin, spliceosome C complex subunit): involved in, IDA PMID:20829348
- CD33 (CD33 molecule): involved in, IMP (occurs in monocyte) PMID:15597323
- CHRNA7 (cholinergic receptor nicotinic alpha 7 subunit): acts upstream of or within, IDA PMID:12508119 | involved in, IDA PMID:12508119; IMP PMID:12508119
- CIDEA (cell death inducing DFFA like effector a): involved in, IMP PMID:15919794
- CLEC4A (C-type lectin domain family 4 member A): involved in, IDA PMID:18258799
- CX3CL1 (C-X3-C motif chemokine ligand 1): involved in, IDA (occurs in microglial cell; part of regulation of lipopolysaccharide-mediated signaling pathway; has input TNF) PMID:10652441; TAS PMID:20018408
- DEFB114 (defensin beta 114): involved in, IMP PMID:23482568
- DICER1 (dicer 1, ribonuclease III): acts upstream of, IMP PMID:26435691
- ELF4 (E74 like ETS transcription factor 4): involved in, IMP PMID:35266071; IEA
- GAS6 (growth arrest specific 6): involved in, IDA PMID:19657094; IDA (occurs in monocyte; occurs in macrophage) PMID:20103767
- GHRL (ghrelin and obestatin prepropeptide): involved in, IDA PMID:15232612; IEA
- GHSR (growth hormone secretagogue receptor): involved in, IDA PMID:15232612; IEA
- GSTP1 (glutathione S-transferase pi 1): involved in, IDA PMID:18962899
- HAVCR2 (hepatitis A virus cellular receptor 2): involved in, IMP PMID:25578313
- IGF1 (insulin like growth factor 1): involved in, IGI with RNAcentral:URS000034B6F5_9606 (occurs in microglial cell) PMID:27277332
- IL10 (interleukin 10): involved in, TAS PMID:19262501; IEA
- IL37 (interleukin 37): acts upstream of, IGI with RNAcentral:URS000075C4C7_9606 (occurs in monocyte) PMID:30362558 | acts upstream of or within, IGI with RNAcentral:URS000075C4C7_9606 (causally upstream of negative regulation of tumor necrosis factor production; occurs in monocyte) PMID:30362558 | involved in, IMP PMID:33674380
- IL4 (interleukin 4): involved in, ISS (occurs in microglial cell)
- ILRUN (inflammation and lipid regulator with UBA-like and NBR1-like domains): involved in, IMP PMID:29802199
- IRAK3 (interleukin 1 receptor associated kinase 3): involved in, IMP PMID:15728517; IEA
- LBP (lipopolysaccharide binding protein): involved in, IDA PMID:11739189
- LGALS9 (galectin 9): involved in, IMP PMID:25578313
- LILRA4 (leukocyte immunoglobulin like receptor A4): involved in, IMP PMID:16735691
- LILRB1 (leukocyte immunoglobulin like receptor B1): involved in, IDA (occurs in natural killer cell) PMID:18684926
- LILRB4 (leukocyte immunoglobulin like receptor B4): involved in, IDA PMID:19833736
- MC1R (melanocortin 1 receptor): involved in, IMP PMID:10233018
- MIR101-1 (microRNA 101-1): acts upstream of, IMP (occurs in monocyte) PMID:26022377
- MIR105-1 (microRNA 105-1): acts upstream of, IMP (occurs in gingival epithelial cell) PMID:19509287
- MIR125B1 (microRNA 125b-1): involved in, IDA PMID:26435691; IDA (causally upstream of negative regulation of tumor necrosis factor-mediated signaling pathway) PMID:26435691
- MIR130A (microRNA 130a): involved in, IDA PMID:26435691; IDA (causally upstream of negative regulation of tumor necrosis factor-mediated signaling pathway) PMID:26435691
- MIR132 (microRNA 132): involved in, ISS (part of negative regulation of cellular response to oxidative stress)
- MIR140 (microRNA 140): acts upstream of, IDA (occurs in monocyte) PMID:30321456
- MIR149 (microRNA 149): acts upstream of, IGI with RNAcentral:URS000042C6A6_9606 PMID:23595570; IGI with RNAcentral:URS00001C770D_9606 PMID:23595570
- MIR181A2 (microRNA 181a-2): involved in, IDA (occurs in macrophage; part of negative regulation of inflammatory response) PMID:23516523
- MIR185 (microRNA 185): acts upstream of, IMP (occurs in B cell) PMID:24803541
- MIR195 (microRNA 195): involved in, ISS (occurs in brain; occurs in microglial cell) PMID:30497184
- MIR204 (microRNA 204): acts upstream of, IDA (occurs in chondrocyte; part of negative regulation of inflammatory response; part of response to interleukin-1) PMID:29441883
- MIR488 (microRNA 488): involved in, IDA (occurs in macrophage; part of negative regulation of inflammatory response) PMID:28915828
- MIR708 (microRNA 708): acts upstream of, IMP (occurs in macrophage; part of regulation of inflammatory response) PMID:31599428
- MIR920 (microRNA 920): involved in, IDA (occurs in macrophage; part of negative regulation of inflammatory response) PMID:28915828
- MIR98 (microRNA 98): acts upstream of, IDA (occurs in peripheral blood mononuclear cell) PMID:31886314
- NFKBIL1 (NFKB inhibitor like 1): involved in, IMP PMID:20829348
- NLRC3 (NLR family CARD domain containing 3): involved in, IDA PMID:22863753; IMP PMID:22863753; IEA
- NR1H4 (nuclear receptor subfamily 1 group H member 4): involved in, IDA PMID:21242261; IEA
- ORM1 (orosomucoid 1): involved in, IDA PMID:23973664
- POMC (proopiomelanocortin): involved in, IDA PMID:10233018
- PTPN22 (protein tyrosine phosphatase non-receptor type 22): involved in, IMP (occurs in monocyte; happens during cellular response to muramyl dipeptide) PMID:23991106
- PTPN6 (protein tyrosine phosphatase non-receptor type 6): involved in, ISS (occurs in macrophage; part of cellular response to lipopolysaccharide); IEA
- RARA (retinoic acid receptor alpha): involved in, IDA PMID:18416830
- SIRPA (signal regulatory protein alpha): involved in, ISS (occurs in macrophage; part of cellular response to lipopolysaccharide)
- SLAMF1 (signaling lymphocytic activation molecule family member 1): involved in, IDA PMID:16317102
- SYT11 (synaptotagmin 11): involved in, ISS (occurs in macrophage); ISS; IEA
- THBS1 (thrombospondin 1): involved in, IDA (occurs in dendritic cell) PMID:14568985
- VSIR (V-set immunoregulatory receptor): involved in, IDA (occurs in T cell) PMID:24691993
- ZC3H12A (zinc finger CCCH-type containing 12A): acts upstream of, IDA PMID:18178554 | involved in, ISS; IEA

Genes annotated directly: involved in, ISS; IEA (4):
- FXR1 (FMR1 autosomal homolog 1)
- SELENOS (selenoprotein S)
- TLR4 (toll like receptor 4)
- TNFAIP3 (TNF alpha induced protein 3)

Genes annotated directly: involved in, IEA (10):
- GPNMB (glycoprotein nmb)
- TLR6 (toll like receptor 6)
- TSPO (translocator protein)
- RAD21 (RAD21 cohesin complex component)
- IL27RA (interleukin 27 receptor subunit alpha)
- ERRFI1 (ERBB receptor feedback inhibitor 1)
- CD24 (CD24 molecule)
- AKAP8 (A-kinase anchoring protein 8)
- TREM2 (triggering receptor expressed on myeloid cells 2)
- ARRB2 (arrestin beta 2)
